Gene set: Lung Cancer
Species: Homo sapiens
Database: Enrichr library GeDiPNet 2023
Set type: genes associated with a disease
Resource: http://gedipnet.bicnirrh.res.in/

Genes (324):
RPL18P11, NOTCH3, DDR1, SMC2, CDKN1A, POLR1H, MIR10A, MYC, MUCL3, MIR155, MTHFR, GPX3, CCND2, MAP2K7, GJA1, RIOX2, TNF, HORMAD2-AS1, CDKN1B, NOS2, ZFP57, HCG9, CLPTM1L, SFTPB, SELENBP1,
PGBD1, KRAS, HLA-DRB9, IL1B, MIR34C, TCF19, MIRLET7BHG, IL6, CHRNA5, HILPDA, BAP1, GSTT1, SOX9, IL10, TRIM26BP, TSHR, CEACAM1, MIR410, HLA-DRB1, GAST, PTMA, ANK3, FLOT1, SERPINA1, IKBKG,
DNAI7, COX17, IGBP1, MIR127, FHIT, AVPI1, EMX2, CDH13, CXCL14, CCND1, TP73, CA12, ABCF1, TSBP1, SELENOP, HES1, MIR938, HLA-A, MPP1, PRDX6, RAMP2, PPP2R1B, EGFR, AZGP1, HNRNPA1P1,
EFNB2, HORMAD2, IL1R2, MIR146A, FEN1, RARB, RCHY1, SLC7A5, WNT5A, DPYD, ATG101, CCAT1, MARCKS, ERBB3, MIR154, LECT2, CCN2, ADAM28, BRAF, MCL1, PCNA, EAF2, AKT1, FAS, ANKRD18A,
WHR1, IDS, ACTB, ACSM1, MIR487B, HTRA1, ERGIC3, MIR222, IRF1, MIR432, MIR98, SOX2, IL2, HEY1, POLR1HASP, APOE, DNASE1L3, HRAS, FASLG, DAPK1, XPC, GABBR1, FOXM1, CYP1A2, DAB2IP,
FOSB, CHST15, MIR30A, PPBP, SECISBP2L, DOK1, MIR370, RTEL1, MSH5-SAPCD1, CCL18, VHL, STK11, CHRNA7, HYKK, MIR34B, FRY, FGFR1, MMP1, RAD52, NFYA, RAF1, SMARCC1, JUNB, HMOX1, CD274,
BIRC5, OGG1, ERBB2, EEF2, RASSF1, RAD21, NOTCH4, GC, RNASET2, MIR31, EHMT2, HLA-DQA2, APOM, GATA6, SND1, GJB1, HLA-DQA1, SPRY2, CCN1, TP53, TERT, ADA, CASP8, BECN1, CRP,
FOS, IQSEC1, TTR, GPX1, MIR511, HSBP1P2, HLA-L, ACE, CDKN1C, RUNX3, STAMBPL1, TMEM258, PDLIM4, CLTB, FADS2, TRIM10, TFRC, MAPK14, GRB7, MET, UGT2B17, APOA1, CTNNB1, MYRF, SLC67A1,
PSORS1C1, BCL2L1, ROBO1, CFB, MAP3K8, CHEK2, IER2, SFTPD, RIT1, CLCA2, CYP21A2, TGFBR2, A2M, ATOX1, SLCO1B3, GCLC, STN1, MIR409, FOSL2, CPE, PDCD4, NOTCH2, MMP10, RNF39, IREB2,
MAPK1, APC, SOX30, TMEM45A, JUND, SPP1, BHLHE41, SFTA2, PTGIS, TRIM31, MAP4K4, TSBP1-AS1, CHRNA3, CCNG1, LINC00243, CES1, STAT5A, DCBLD1, MIR21, CYP2E1, SLC3A2, PYCARD, PGGT1B, RB1, DOK3,
NPPA, ALX4, PON1, PIK3CA, MIR4435-2HG, STIM1, TGFB1, CHRNB4, VTI1A, EFEMP1, EPHX1, GSTP1, MEI4, TP63, COL6A1, IFNG, CAV1, MTMR3, ACTA2, USP18, MIR136, MIR193A, CYP2A6, MIR224, PRDX1,
APOC3, ERCC1, JUN, OR12D3, MIR302D, CHRNA2, SIDT2, MORF4L1, PTPRT, CYP1B1, TYRP1, GSTM1, CWH43, MSH5, MPO, C2, BRCA2, PTEN, IL24, WT1, CDKN2A, ESR1, HCG17, LMNTD1, MAPK3,
CALML3, OR5V1, PPP1R18, ANXA2, CYP24A1, TEP1, NRG1, HCG18, DOK2, MIR369, MIR494, TLR4, FADS1, ERCC6, PRKN, FGFR2, JAG1, EGR1, SERPING1, FGF9, RBFOX1, TYMS, DNMT3A, RICTOR
